# CD244

Organism: Homo sapiens
Source: Harmonizome dataset Pathway Commons Protein-Protein Interactions
Set type: interacting protein
Association: protein-protein associations from low-throughput or high-throughput protein-protein interaction data
Measurement: association by data aggregation

CD244 molecule, natural killer cell receptor 2B4. This gene encodes a cell surface receptor expressed on natural killer (NK) cells (and some T cells) that mediate non-major histocompatibility complex (MHC) restricted killing. The interaction between NK-cell and target cells via this receptor is thought to modulate NK-cell cytolytic activity. Alternatively spliced transcript variants encoding different isoforms have been found for this gene.[provided by RefSeq, Oct 2009] (NCBI Entrez Gene Database, 51744)

Genes (8):
- ARHGEF7 (Rho guanine nucleotide exchange factor 7)
- CD247 (CD247 molecule)
- CD48 (CD48 molecule)
- FYN (FYN proto-oncogene, Src family tyrosine kinase)
- LAT (linker for activation of T cells)
- SH2D1A (SH2 domain containing 1A)
- SH2D1B (SH2 domain containing 1B)
- SH3BP2 (SH3 domain binding protein 2)

Link: http://www.ncbi.nlm.nih.gov/gene/51744
